# Cristae formation

Organism: Rattus norvegicus
Source: Reactome, Enrichment Map gene sets
Note: members projected from human orthologs

Genes (19):
Atp5f1a, Atp5f1b, Atp5f1c, Atp5f1d, Atp5f1e, Atp5mc1, Atp5mc2, Atp5mc3, Atp5me, Atp5mf, Atp5mg, Atp5mk, Atp5pb, Atp5pd, Atp5pf, Atp5po, Dmac2l, mt-Atp6, mt-Atp8

Identifier: 10186849
